Organism: Xenopus tropicalis
Source: Gene Ontology annotations
Aspect: biological process
Evidence codes: IBA biological aspect of ancestor

Genes annotated directly: involved in, IBA (4):
fzd7, ing5, rps3, tpd52l1

Further genes annotated to more specific terms (16):
- bcl10 (BCL10, immune signaling adaptor)
- bid (BH3 interacting domain death agonist)
- cd40lg (CD40 ligand (TNF superfamily, member 5, hyper-IgM syndrome))
- faslg (Fas ligand)
- fbxw7 (F-box and WD repeat domain containing 7)
- lta (lymphotoxin alpha)
- ltb (lymphotoxin beta)
- nck1 (NCK adaptor protein 1)
- nck2 (NCK adaptor protein 2)
- styxl1 (serine/threonine/tyrosine interacting-like 1)
- tnf (tumor necrosis factor)
- tnfsf10 (TNF superfamily member 10)
- tnfsf10l (tumor necrosis factor (ligand) superfamily, member 10 like)
- tnfsf11 (TNF superfamily member 11)
- tnfsf14 (TNF superfamily member 14)
- tnfsf15 (TNF superfamily member 15)

GO term: positive regulation of apoptotic signaling pathway
Any process that activates or increases the frequency, rate or extent of apoptotic signaling pathway.
Identifier: GO:2001235
Synonyms: positive regulation of apoptotic signalling pathway
Parent terms: is a positive regulation of signal transduction; is a positive regulation of apoptotic process; is a regulation of apoptotic signaling pathway
Regulates: positively regulates apoptotic signaling pathway
Child terms with annotated genes: positive regulation of extrinsic apoptotic signaling pathway (12); positive regulation of intrinsic apoptotic signaling pathway (5)
